# GO0050856 regulation of t cell receptor signaling pathway

Organism: Mus musculus
Source: miEAA, miRWalk GO mature

microRNAs (1):
- mmu-miR-223-3p
